# DN2 thymocyte differentiation

Organism: Rattus norvegicus
Source: Gene Ontology annotations
Aspect: biological process
Evidence codes: IEA electronic annotation; ISO sequence orthology

The process in which a relatively unspecialized cell acquires the specialized features of a DN2 thymocyte. A DN2 thymocyte is a CD4-,CD8- thymocyte that is also CD44+,CD25-.

Genes annotated directly (1):
- Ccr6 (C-C motif chemokine receptor 6): involved in, IEA; ISO

Identifier: GO:1904155
Parent terms: is a T cell differentiation in thymus
